Organism: Homo sapiens
Source: TFLink, small- and large-scale evidence

Targets (174):
AASDH, ABT1, AFF1, ANAPC7, ARL5B, ASB7, BAG5, BET1L, BRCA1, C4orf36, C4orf46, CACUL1, CCDC174, CCDC184, CDK8, CDKN2A, CDKN2C, CEP192, CEP290, CEPT1, CHEK1, CHERP, CIAO3, CLEC16A, CNIH2,
CNOT11, COA8, COX4I1, CRLS1, CTNNBL1, CWF19L2, CYB5D2, CZIB, DCAF8, DDI2, DGCR6L, DLAT, DNAI7, DNAJC19, DPH5, DPY30, DRAM2, E4F1, EED, EEF1G, EIF3D, EIF3K, EIF4B, ELP3, EMC8,
EPC2, EPRS1, ESYT1, ETFDH, ETFRF1, FAAP100, FAF1, FAM174B, FAM229B, FBRS, FKBP15, FKTN, GGCX, GNL3, GOLGA7, HAX1, HM13, HS2ST1, IFT122, IPO8, ITFG1, KIAA2013, KIFBP, KLHDC9, KLRC2,
LEO1, LINS1, LRRCC1, LSM4, MAP4K1, MBD4, MCTS1, MECOM, MED29, MEF2C, MKS1, MPC1, MRFAP1, MRFAP1L1, MRPL15, MRPS12, MRPS16, MT-ND1, MT-ND6, MYO9A, MZF1, NAA30, NAALADL2, NBR1, NCOA5,
NDFIP2, NDUFAB1, NDUFS5, NEURL4, NOAZFP, NOL6, NSUN5, NSUN6, NUDT9, PAF1, PARG, PBRM1, PCNX4, PDPR, PDSS2, PHAF1, PHKB, PIGK, PKN2, PPP5C, PSMB6, PSMD8, PTGER2, PTGER4, PTGS2,
PTPA, PTPRA, RAD52, RALGAPA1, RAP2A, RBM33, RIC8A, RIOK2, RNF111, RNF139, RPS16, RPS6KL1, SARS2, SELENOF, SENP8, SFR1, SLC31A1, SUPT5H, TAF13, TAF5, TAFAZZIN, TBC1D23, TBC1D8, TCEA1, TGDS,
TIMM23, TIMM23B, TMEM177, TMTC3, TOMM7, TRAPPC5, TSEN2, TTC23, TTI2, TUBE1, TXNL1, UBR1, USP48, UTP14A, UTP25, VAMP8, WDR7, ZC3H10, ZC3H15, ZEB1, ZMAT2, ZNF862, ZNHIT6, ZZEF1

Transcription factor: SETBP1 (SET binding protein 1)
